Set: Regulatory T(Treg) cell_Liver_Human
Species: Homo sapiens
Database: Harmonizome dataset CellMarker Gene-Cell Type Associations
Description: Regulatory T(Treg) cell cell from Liver tissue from Human (CL_0000815) (CellMarker)
Set type: cell type
Association: gene-cell type associations by data aggregation
Measurement: association by data aggregation

Genes (17):
ARID5B, CD27, CD3D, CD4, CORO1B, CTLA4, ENTPD1, EZH2, FANK1, FCRL3, FOXP3, GBP2, ICA1, IL2RA, RTKN2, TIGIT, TRAF3
